microRNA set: aminophospholipid flippase activity (GO:0015247)
Species: Homo sapiens
Database: miEAA, GO Annotations indirect mature

microRNAs (125):
hsa-miR-4282, hsa-miR-655-5p, hsa-miR-519b-3p, hsa-miR-130a-3p, hsa-miR-301b-3p, hsa-miR-548d-5p, hsa-miR-3126-5p, hsa-miR-4735-5p, hsa-miR-128-3p, hsa-miR-5590-3p, hsa-miR-5004-5p, hsa-miR-6793-3p, hsa-miR-548aq-5p, hsa-miR-548h-5p, hsa-miR-4473, hsa-miR-548au-5p, hsa-miR-548ap-5p, hsa-miR-548ak, hsa-miR-6729-5p, hsa-miR-7845-5p, hsa-miR-4701-3p, hsa-miR-559, hsa-miR-548g-3p, hsa-miR-548i, hsa-miR-3936,
hsa-miR-136-5p, hsa-miR-548ar-5p, hsa-miR-3133, hsa-miR-6086, hsa-miR-548av-5p, hsa-miR-27a-3p, hsa-miR-1224-5p, hsa-miR-548j-5p, hsa-miR-6888-5p, hsa-miR-302c-3p, hsa-miR-190a-3p, hsa-miR-1262, hsa-miR-377-3p, hsa-miR-100-5p, hsa-miR-4708-5p, hsa-miR-548am-5p, hsa-miR-656-3p, hsa-miR-26b-5p, hsa-miR-599, hsa-miR-192-5p, hsa-miR-3713, hsa-miR-129-5p, hsa-miR-4696, hsa-miR-335-5p, hsa-miR-4784,
hsa-miR-519c-3p, hsa-miR-4671-3p, hsa-miR-548ab, hsa-miR-454-3p, hsa-miR-548ay-5p, hsa-miR-548n, hsa-miR-576-5p, hsa-miR-4775, hsa-miR-548b-5p, hsa-miR-26a-5p, hsa-miR-181b-5p, hsa-miR-548av-3p, hsa-miR-548ae-5p, hsa-miR-3915, hsa-miR-512-3p, hsa-miR-28-3p, hsa-miR-181d-5p, hsa-miR-548w, hsa-miR-181a-5p, hsa-miR-6858-5p, hsa-miR-548y, hsa-miR-548o-5p, hsa-miR-142-5p, hsa-miR-122b-5p, hsa-miR-193b-3p,
hsa-miR-877-5p, hsa-miR-548ad-5p, hsa-miR-6736-5p, hsa-miR-3161, hsa-miR-6741-5p, hsa-miR-99b-5p, hsa-miR-548as-5p, hsa-miR-548bb-5p, hsa-miR-765, hsa-miR-548l, hsa-miR-590-3p, hsa-miR-4480, hsa-miR-6875-5p, hsa-miR-3150b-3p, hsa-miR-4666a-5p, hsa-miR-383-5p, hsa-miR-182-3p, hsa-miR-3152-3p, hsa-miR-4751, hsa-miR-34b-3p, hsa-miR-3144-3p, hsa-miR-215-5p, hsa-miR-5011-3p, hsa-miR-520f-3p, hsa-miR-151a-5p,
hsa-miR-151b, hsa-miR-377-5p, hsa-miR-5694, hsa-miR-548c-5p, hsa-miR-519a-3p, hsa-miR-130b-3p, hsa-miR-548k, hsa-miR-6873-5p, hsa-miR-181c-5p, hsa-miR-4263, hsa-miR-4759, hsa-miR-548a-5p, hsa-miR-4799-5p, hsa-miR-8485, hsa-miR-3666, hsa-miR-99a-5p, hsa-miR-301a-3p, hsa-miR-5011-5p, hsa-miR-4295, hsa-miR-8054, hsa-miR-7705, hsa-miR-32-3p, hsa-miR-193a-3p, hsa-miR-4689, hsa-miR-4649-5p
